Organism: Mus musculus
Source: Gene Ontology annotations
Aspect: biological process
Evidence codes: IEA electronic annotation; ISO sequence orthology

Genes annotated directly (2):
- Mlh1 (mutL homolog 1): involved in, IEA; ISO
- Pms2: involved in, IEA; ISO

GO term: meiotic mismatch repair
A system for the identification and correction of base-base mismatches, small insertion-deletion loops, and regions of heterology that are present in duplex DNA formed with strands from two recombining molecules. Correction of the mismatch can result in non-Mendelian segregation of alleles following meiosis.
Identifier: GO:0000710
Parent terms: is a mismatch repair; is a meiosis I cell cycle process
